Organism: Homo sapiens
Source: DisGeNET, curated associations
Class: Disease or Syndrome

Associated genes (8):
- CHMP4B (charged multivesicular body protein 4B): score 0.40; ORPHANET; 1 papers
- EPHA2 (EPH receptor A2): score 0.31; ORPHANET; 2 papers
- PITX3 (paired like homeodomain 3): score 0.31; ORPHANET; 2 papers
- CRYAB (crystallin alpha B): score 0.30; ORPHANET; 2 papers
- CRYBA1 (crystallin beta A1): score 0.30; ORPHANET; 1 papers
- GJA3 (gap junction protein alpha 3): score 0.30; ORPHANET; 1 papers
- MIP (major intrinsic protein of lens fiber): score 0.30; ORPHANET; 1 papers
- PANK4 (pantothenate kinase 4 (inactive)): score 0.30; ORPHANET; 1 papers

Disease: Posterior subcapsular cataract
UMLS: C0858617
